Organism: Caenorhabditis elegans
Source: WormEnrichr library GO Biological Process AutoRIF Predicted zscore
Set type: genes predicted for the term from their co-expression with genes already linked to it

Genes (200):
dpy-28, F20H11.1, mel-26, metl-9, R05G9.3, xpo-1, taf-9, ztf-8, apr-1, kin-18, rbr-2, C05C10.5, hel-1, fbxa-170, amx-1, air-1, baz-2, dmd-9, ced-4, cpna-3, gro-1, F31B9.3, gldr-2, dcap-2, rig-4,
nhr-71, Y41E3.1, aph-1, npp-22, Y4C6A.3, athp-2, ddx-17, DY3.8, trpp-9, asd-1, daf-1, Y57A10A.8, let-92, mtm-3, ZC53.1, jhdm-1, eri-1, aap-1, prp-18, rec-1, cdk-5, brf-1, let-765, F26A1.1, swsn-7,
sur-6, W04B5.5, Y45F3A.9, C49H3.4, chtl-1, cfp-1, Y52E8A.2, trcs-2, W05H9.2, tbp-1, Y50D4C.6, pap-1, ssup-72, mes-1, vps-39, catp-8, F48A11.4, cdl-1, lmn-1, bed-1, T26A5.6, pdk-1, dscc-1, mex-6, mtk-1,
bltp-2, C50F2.2, ZK524.4, gfl-1, ipla-6, ikke-1, panl-3, tbc-10, mig-32, mstr-1, dvc-1, ZC308.4, haf-1, pdtf-1, cam-1, ccz-1, mdt-20, bath-42, vamp-7, mcm-7, unc-40, trcs-1, ttc-17, C06H2.7, tpk-1,
C04B4.2, supr-1, F30A10.3, taf-11.3, R09F10.3, mett-10, rme-6, jmjd-2, Y24F12A.1, zipt-11, mig-38, egrh-1, cyb-2.2, nfyc-1, dnj-5, F58B3.6, melo-1, fbxc-47, nhr-20, C48B4.7, nurf-1, gon-4, lag-1, F33G12.3, T09B9.1,
trr-1, nfi-1, usp-46, C56A3.4, M01E5.3, ska-1, pos-1, tut-2, agt-2, F12F6.1, smk-1, csb-1, hil-4, C49C3.6, sur-2, spr-5, mrg-1, K04C1.2, lipt-1, F08F3.6, M03D4.5, Y79H2A.3, C55B6.1, zer-1, snx-27,
gei-17, pcn-1, tsp-12, fsn-1, mes-4, B0205.1, ari-2, Y60A3A.11, F25B4.3, acl-11, F14D2.15, wdr-83, patr-1, bath-27, rpb-2, nyn-2, Y53C12A.10, spn-4, hrdl-1, fbxa-215, meg-2, ekl-5, dnj-8, dhs-1, set-3,
gtf-2E1, C17H11.2, efk-1, D1007.4, prp-8, meg-1, tol-1, ubc-9, F18A1.7, C49F5.3, rbbp-5, C41D11.3, arle-14, bath-43, sir-2.4, tbx-36, T14B4.3, bath-30, W02D7.5, fbxa-206, zyg-11, znf-236, cls-3, dpy-21, lsd-1

Gene set: cellular response to misfolded protein (GO:0071218)
